Kinase: IKBKE.IKKE (inhibitor of nuclear factor kappa B kinase subunit epsilon)
Species: Homo sapiens
Database: PTMsigDB
Category: kinase substrate sites from in vitro kinase-to-phosphosite screens

Substrates and sites (187):
- AARSD1: S174
- ACBD3: S393; S316
- AKT1S1: S81
- ALDOA: S354
- ALYREF: S8
- AMPD2: S53; S61
- ANXA2 (annexin A2): S127
- ANXA5: S37
- ARFGAP1: S174; S348
- ARFGAP2: S257
- ARIH1 (ariadne RBR E3 ubiquitin protein ligase 1): S517
- ARL6IP4: S130
- ARPIN: S171
- ASS1: S134
- ATP1A1: S40; S47
- ATP5F1A: S176; S65; S52; S53
- ATXN2L: S563; S273
- BAG2: S31
- BAG3: T242
- BCLAF1: S196
- C11orf58: S87
- C1QBP: S87
- CALD1: S123; S125
- CALU: S125
- CAPRIN1: S307; T306
- CARS1: S388
- CAST: S380
- CCAR2 (cell cycle and apoptosis regulator 2): S687
- CCDC12: S149
- CD99: S168
- CDC42EP4: S239
- CDK13 (cyclin dependent kinase 13): S1048
- CDV3: S8
- CEP97 (centrosomal protein 97): S500
- CFL2: S3
- CIAPIN1 (cytokine induced apoptosis inhibitor 1): S292
- CKB: S163
- CNOT12: S1047; S936; S422; S1158
- CPS1: S863
- CTTN: S432; S447
- DDX3X: S152
- DFFA: S256
- DLGAP5: S15; S777
- DNAJC9: S215
- EEF1D: S86
- EIF1: S9
- EIF1B: S9
- EIF3B: S152
- EIF3E: S442
- EIF3K: S216
- EIF4H (eukaryotic translation initiation factor 4H): S14; S94
- EIF5B: S190
- EPRS1: S747; S750; S944
- EPS15L1: S374; S377
- FAM120A: T413
- FKBP4: S15
- FTSJ3: S688
- FUBP1 (far upstream element binding protein 1): S52; T51
- G3BP1: S253
- G3BP2: S235; T227
- GAPDH: S148; T153; T154
- GAPVD1 (GTPase activating protein and VPS9 domains 1): S740; S742
- GIGYF2: S189; T188
- GPHN: S262
- GSPT1: S62
- H1-2: S2
- HBS1L: S67
- HDGF: S239
- HNRNPF: S265
- HNRNPK: S396
- HNRNPU: S59
- HSP90AA1 (heat shock protein 90 alpha family class A member 1): S476
- HSPA8: S362
- HSPD1: S67; T61
- HSPH1: S811
- HYPK: S65
- IKBKE: S664; S673
- IMPDH2: S505
- INF2: S1188
- ITPA: S53
- KHSRP: S193
- KPNA2: S88
- KRT18: S305; S312
- KTN1: S906
- LAMTOR1: S42
- LIMA1 (LIM domain and actin binding 1): S406; S407
- LIMCH1: S45; S48; S970
- LMNA: S463
- LMO7: S370
- LRRFIP1: S710
- LSM14B: S349
- MAP4: S5
- MAPK1IP1L: S6
- MATR3: S109
- MCM2: S170
- MCM3: S704
- MGRN1 (mahogunin ring finger 1): S493
- MTA2: S435
- MYH9: S1915
- NAP1L4: S12; S54
- NASP: S439
- NAT10: S984; S987
- NCBP1: S33
- NCCRP1: S21
- NCK1: S96
- NHSL3: S93
- NPM1 (nucleophosmin 1): S43
- NUDC: S136
- NUDCD2 (NudC domain containing 2): S142
- NUMA1: S1228; S1229; S1149; S1792
- NUP153: S203
- NUP50: S115
- OSBP: S389
- P4HB: S427
- PA2G4: T386
- PABPC4: S206
- PACSIN3: S327
- PAK4: S41
- PARK7: S57
- PCBP1: T229
- PCNA: S152
- PDAP1 (PDGFA associated protein 1): S57
- PDCD4 (programmed cell death 4): S49
- PDIA3: S474
- PDXDC1: S695
- PEBP1: S54
- PFKP: S783
- PGAM1: S134
- PHGDH: S14
- PKM: S100
- PLIN3: S205; S91; T204
- POGZ: S28
- PPA2: S313
- PPP1CA: S11
- PPP1R12A (protein phosphatase 1 regulatory subunit 12A): S844
- PPP3CA: S425
- PPP6R3: S642; S788
- PRKCSH: S168
- PSMD4: S358
- PTGES3 (prostaglandin E synthase 3): S118
- PXN (paxillin): S83
- RANBP1: S32
- RANBP2 (RAN binding protein 2): S1140
- RCN1: S55
- RELCH: S180; T183
- RIOK2: S412
- RPL17: S111
- RPL24: S7
- RPLP2: S64
- RPS27L: S11
- RPS28: S41
- RPSA: S138; S75
- RRM1: S780
- RRP1B (ribosomal RNA processing 1B): S404
- SAFB2: S195
- SDCBP: S6
- SDF4: S357
- SLC16A3: S464
- SLC3A2: S134
- SLK: S344
- SND1: S126
- SNRNP200: S17; S26
- SNRPE: S89
- SOD1 (superoxide dismutase 1): S99; S103
- SP1: S7
- SPART: T101
- SRRM2 (serine/arginine repetitive matrix 2): S1318; S1329; S1152
- SRSF1: S182
- SUB1: S9
- TFG: S197
- TFRC: S10; S19; S24
- TIMM13: S7
- TIMM44: S193
- TKT: S439
- TMSB10: S12
- TMX1: S270
- TPD52L2: S21; S3
- TRAPPC8: S279
- TUFM: S312
- UBAP2L: S845
- UCHL3: S128
- USP5: S787
- VCP: S13; S37
- YAP1: S349; S351
- ZC3H15: S231
- ZC3HAV1: S492
- ZNF207: S288
